# Chitayat syndrome

Organism: Homo sapiens
Source: GenCC gene-disease validity submissions

Genes (1):
- ERF (ETS2 repressor factor): moderate (autosomal dominant, Ambry Genetics); strong (autosomal dominant, Labcorp Genetics (formerly Invitae)) PMID:27738187 PMID:32592542; definitive (autosomal dominant, G2P) PMID:27738187; supportive (autosomal dominant, Orphanet) PMID:8418638 PMID:27738187

Identifier: MONDO:0014956
